fructose 2,6-bisphosphate metabolic process
Sus scrofa, Gene Ontology annotations

The chemical reactions and pathways involving fructose 2,6-bisphosphate. The D enantiomer is an important regulator of the glycolytic and gluconeogenic pathways. It inhibits fructose 1,6-bisphosphatase and activates phosphofructokinase.

Identifier: GO:0006003
Synonyms: fructose 2,6-bisphosphate metabolism
Parent terms: is a organophosphate metabolic process; is a carbohydrate derivative metabolic process
Aspect: biological process
Evidence codes: IBA biological aspect of ancestor; IEA electronic annotation

Genes annotated directly (4):
- PFKFB1 (6-phosphofructo-2-kinase/fructose-2,6-biphosphatase 1): involved in, IEA
- PFKFB2 (6-phosphofructo-2-kinase/fructose-2,6-biphosphatase 2): involved in, IEA; IBA
- PFKFB3 (6-phosphofructo-2-kinase/fructose-2,6-biphosphatase 3): involved in, IEA
- PFKFB4 (6-phosphofructo-2-kinase/fructose-2,6-biphosphatase 4): involved in, IEA
